Leukemia_Marina10_94genes
Homo sapiens, GeneSigDB

Supplemental Table 1. Listing of all identified protein interactions.

Tissue: Leukemia
Study organism: Human
Platform: Custom cDNA Array
Source paper: PMID 20124481, SuppTable11

Genes (81):
SSBP3, RBMX, ARL8B, DFFA, SH3RF2, NHERF1, ZFC3H1, LARP1, SPG21, CDK18, UQCRH, MARK4, DCX, PCYOX1L, CDC20, TUBB, MEF2D, FHL1, MAP3K2, TMT1B, USE1, NOB1, UCHL3, CHD2, OARD1,
PLEKHG2, NOPCHAP1, C19orf53, CDC20B, AC008810.1, DAPK3, SCEL, SCN5A, HOXA1, C9orf78, DVL2, ATAT1, ROBO3, DDX54, DYRK2, CCNE2, AFF4, UBXN10, SRPK2, DDX43, UBE2T, CALU, MKNK1, MPP7, KCNAB3,
MIS18BP1, PDCD4, TEAD4, RAPGEF4, PABIR1, OGFOD1, TMOD1, SLC7A6OS, RBM22, FYTTD1, LLPH, LUC7L, ADI1, ZFYVE19, FAM131C, MAEL, LCP2, SPZ1, WWP2, PLEKHO2, PABPC3, FAM13B, GPBP1L1, SERBP1, NUSAP1,
SPATA17, ARPC4, SCNM1, POLR3D, TWF1, ZNF239
